# muscle cell of abdominal 7 dorsal oblique muscle 1

Organism: Drosophila melanogaster
Source: FlyBase phenotype annotations (phenotypic class, or the anatomical structure affected)

Any muscle cell (FBbt:00005074) that is part of some abdominal 7 dorsal oblique muscle 1 (FBbt:00058723).

Genes whose perturbation gives this phenotype (3):
- Dr (Drop): Dr<Δ68> PMID:9486795
- insc (inscuteable): insc<P49> PMID:9450926
- numb (numb): numb<3> PMID:9450926; numb<unspecified> PMID:9739121; numb<1> PMID:9450926; 2 more

Identifier: FBbt:00000919
Synonyms: A7 DO1 cell
Parent terms: is a muscle cell of A1-7 dorsal oblique muscle 1; is a abdominal 7 dorsal oblique muscle cell; part of abdominal 7 dorsal oblique muscle 1
